Transcription factor: NR1H2 (nuclear receptor subfamily 1 group H member 2)
Organism: Homo sapiens
Source: TFLink, small- and large-scale evidence (part 2 of 2)

Targets, continued:
MRPS14, MRPS15, MRPS16, MRPS18C, MRPS21, MRPS23, MRPS24, MRPS27, MRPS28, MRPS31, MRPS33, MRPS34, MRPS35, MS4A14, MS4A7, MSANTD3, MSANTD4, MSH4, MSL2, MSLNL, MSMB, MSMP, MST1R, MSX1, MSX2,
MT1A, MT1E, MT1F, MT1X, MT2A, MTA2, MTAP, MTBP, MTCH1, MTDH, MTERF3, MTERF4, MTF2, MTFP1, MTFR2, MTG1, MTHFD1L, MTHFD2, MTHFR, MTHFS, MTIF2, MTIF3, MTLN, MTMR11, MTMR14,
MTMR3, MTMR4, MTNAP1, MTO1, MTOR, MTPN, MTR, MTRES1, MTRF1, MTRF1L, MTRNR2L8, MTTP, MTUS1, MUC15, MUS81, MVP, MXI1, MYADM, MYC, MYCBP2, MYCL, MYD88, MYDGF, MYEOV, MYG1,
MYL12A, MYL12B, MYL6, MYL6B, MYLIP, MYNN, MYO10, MYO15B, MYO18A, MYO1B, MYO1D, MYO5C, MYO6, MYO9B, MYOF, MYORG, MYRF, MYRFL, MYT1, MYZAP, MZT1, MZT2A, N4BP2, N4BP2L2, N4BP3,
NAA10, NAA15, NAA35, NAA40, NAA50, NAA80, NAALADL2, NAB1, NAB2, NABP1, NABP2, NACA, NACC1, NADK, NADK2, NAGA, NAIF1, NANOS3, NANP, NANS, NAPA, NAT10, NBAS, NBDY, NBEAL1,
NBEAL2, NBL1, NBPF11, NBPF3, NBR1, NCAPD2, NCAPD3, NCAPG2, NCAPH, NCBP1, NCBP2, NCBP2AS2, NCBP3, NCEH1, NCKAP5L, NCOA3, NCOA5, NCOA7, NCOR2, NCR3LG1, NDC80, NDE1, NDRG1, NDST2, NDUFA10,
NDUFA12, NDUFA2, NDUFA7, NDUFA9, NDUFAB1, NDUFAF1, NDUFAF3, NDUFAF4, NDUFAF5, NDUFAF7, NDUFB1, NDUFB10, NDUFB2, NDUFB3, NDUFB5, NDUFB6, NDUFB7, NDUFB8, NDUFB9, NDUFS1, NDUFS3, NDUFS4, NDUFS7, NDUFV1, NDUFV2,
NDUFV3, NEBL, NECAB3, NECAP2, NECTIN1, NECTIN2, NECTIN3, NEDD4L, NEK2, NEK6, NEK7, NEK8, NEK9, NELFB, NELFCD, NELFE, NEMP1, NET1, NEU1, NEURL1, NEURL2, NEURL3, NF1, NFAT5, NFE2L1,
NFE2L2, NFE2L3, NFIL3, NFKB1, NFKB2, NFKBIA, NFKBIZ, NFS1, NFU1, NFX1, NFXL1, NFYA, NFYB, NFYC, NGEF, NGRN, NHEJ1, NHERF1, NHERF2, NHLRC3, NHSL1, NIBAN1, NIBAN2, NIF3L1, NIPAL3,
NIPBL, NIPSNAP3B, NKAIN4, NKAP, NKAPD1, NKIRAS1, NKTR, NKX3-2, NLE1, NLGN2, NLN, NLRX1, NME1, NME2, NME3, NME7, NMNAT1, NMRAL1, NMRK1, NMT1, NNMT, NOA1, NOC3L, NOC4L, NOCT,
NOD1, NOL10, NOL11, NOL4L, NOL7, NOL8, NOL9, NOLC1, NOP10, NOP14, NOP16, NOP2, NOP53, NOP56, NOP58, NOS1AP, NOS3, NOSIP, NOTCH1, NOXA1, NOXO1, NPAS1, NPAS2, NPAT, NPC1,
NPIPB2, NPLOC4, NPM3, NPW, NQO1, NQO2, NR0B2, NR1D1, NR1H2, NR1H3, NR2C2, NR2E3, NR2F1, NR2F2, NR2F6, NR4A1, NR4A2, NR4A3, NR6A1, NRARP, NRAS, NRDC, NRF1, NRG4, NRP1,
NRP2, NSA2, NSFL1C, NSL1, NSMCE2, NSMCE3, NSMCE4A, NSRP1, NSUN3, NSUN4, NSUN5, NSUN6, NSUN7, NT5C, NT5C2, NT5C3A, NT5DC1, NT5DC3, NTHL1, NTMT1, NTN4, NTSR1, NUB1, NUBP2, NUCB2,
NUCKS1, NUDCD3, NUDT13, NUDT16L1, NUDT17, NUDT19, NUDT3, NUDT4, NUDT4B, NUDT5, NUDT6, NUDT9, NUF2, NUFIP1, NUFIP2, NUP107, NUP133, NUP153, NUP205, NUP37, NUP54, NUP58, NUP62, NUP85, NUS1,
NUTF2, NUTM1, NVL, NWD1, NXT1, OAF, OAS1, OAT, OBI1, ODAD1, ODAD4, ODC1, ODR4, OFD1, OGA, OGDH, OGFOD2, OGFOD3, OGG1, OGT, OIP5, OLFML2B, OMA1, OPA1, OR10S1,
OR4K5, OR7G3, OR9A4, ORAI3, ORC2, ORC5, ORMDL1, OSBP, OSBPL11, OSBPL7, OSBPL8, OSCP1, OSER1, OSGEPL1, OSGIN2, OSR2, OST4, OSTF1, OTUB1, OTUD1, OTUD3, OTUD4, OTUD7B, OTULIN, OVGP1,
OVOL2, OXA1L, OXLD1, OXNAD1, OXR1, OXSR1, P2RX6, P2RY2, P3H4, P4HA1, P4HA2, P4HB, PA2G4, PAAT, PABPC1L, PABPC4, PABPN1, PACS1, PACSIN2, PAF1, PAFAH1B2, PAFAH1B3, PAFAH2, PAGR1, PAICS,
PAIP2, PAK1, PAK1IP1, PAK2, PAK6, PALD1, PAN2, PAN3, PANK3, PANX1, PAOX, PAPOLA, PAPSS1, PAQR4, PAQR5, PARD6B, PARK7, PARL, PARP1, PARP2, PARP3, PARP4, PARP9, PARPBP, PASK,
PATJ, PATZ1, PAWR, PAXIP1, PBRM1, PBX1, PBXIP1, PC, PCBD2, PCBP1, PCBP2, PCBP4, PCCA, PCCB, PCDH1, PCED1B, PCF11, PCID2, PCIF1, PCK1, PCK2, PCLAF, PCNA, PCNP, PCNX1,
PCNX3, PCNX4, PCSK4, PCSK5, PCSK7, PCYOX1L, PCYT1A, PCYT2, PDAP1, PDCD10, PDCD11, PDCD2L, PDCD6, PDE12, PDE4D, PDE5A, PDE6D, PDE8A, PDE9A, PDF, PDGFB, PDGFC, PDIA4, PDIK1L, PDK2,
PDK4, PDLIM5, PDLIM7, PDP1, PDS5A, PDS5B, PDSS1, PDSS2, PDXDC1, PDXK, PEAK1, PEAR1, PECR, PEDS1, PEDS1-UBE2V1, PELO, PEMT, PEPD, PER1, PER2, PER3, PERP, PEX11A, PEX13, PEX3,
PEX39, PEX7, PFDN2, PFDN4, PFDN5, PFKFB1, PFKFB2, PFKFB3, PFN1, PGAM2, PGAM5, PGAP2, PGBD4, PGCKA1, PGGT1B, PGK1, PGM2L1, PGPEP1, PHACTR4, PHB2, PHF1, PHF12, PHF13, PHF19, PHF20L1,
PHF21A, PHF23, PHF5A, PHF7, PHIP, PHKA1, PHKA2, PHKB, PHLDA3, PHLDB1, PHPT1, PHRF1, PHTF2, PI3, PI4KA, PIAS1, PIAS3, PIAS4, PIBF1, PICALM, PIDD1, PIERCE2, PIF1, PIGB, PIGBOS1,
PIGC, PIGG, PIGK, PIGL, PIGM, PIGO, PIGT, PIGY, PIGZ, PIH1D2, PIK3C2A, PIK3C2B, PIK3R1, PIK3R3, PIKFYVE, PILRA, PIM1, PIM2, PIM3, PIN4, PINK1, PINLYP, PIP4K2B, PIP5K1B, PIP5KL1,
PIPOX, PISD, PITPNC1, PITPNM1, PIWIL4, PJA2, PJVK, PKIB, PKM, PKN2, PKNOX1, PKP2, PKP4, PLA2G2E, PLA2G2F, PLA2G4B, PLA2G4D, PLA2R1, PLAAT2, PLAG1, PLAGL2, PLAUR, PLCG2, PLCH1, PLD1,
PLD3, PLD6, PLEC, PLEK2, PLEKHA3, PLEKHA6, PLEKHA7, PLEKHA8, PLEKHB2, PLEKHF2, PLEKHG1, PLEKHG2, PLEKHG3, PLEKHG5, PLEKHH1, PLEKHM1, PLEKHM3, PLEKHN1, PLGRKT, PLIN1, PLIN4, PLK2, PLK3, PLOD2, PLPP1,
PLPP3, PLPP5, PLPP6, PLS1, PLS3, PLSCR4, PLTP, PLXDC1, PLXNA2, PLXNA3, PLXNB1, PLXNB2, PLXNB3, PMEL, PMF1, PMPCA, PMPCB, PMS1, PMS2, PMVK, PNISR, PNKD, PNMA1, PNN, PNO1,
PNPLA1, PNPLA2, PNPLA4, PNPLA6, PNPLA7, PNPLA8, PNRC1, PNRC2, POC1A, POC1B, POC1B-GALNT4, POC5, POF1B, POFUT1, POFUT4, POGK, POGZ, POLA2, POLB, POLD1, POLD4, POLDIP2, POLDIP3, POLE, POLE3,
POLG, POLG2, POLI, POLL, POLN, POLQ, POLR1A, POLR1B, POLR1D, POLR1F, POLR1G, POLR1H, POLR2A, POLR2B, POLR2E, POLR2G, POLR2H, POLR2K, POLR2L, POLR2M, POLR3A, POLR3B, POLR3C, POLR3D, POLR3E,
POLR3K, POM121L2, POMK, POMP, PON2, POP5, POP7, POR, POT1, POU2AF1, POU2F1, POU2F2, POU2F3, POU3F1, PPA2, PPARA, PPARD, PPARG, PPAT, PPCDC, PPDPF, PPEF1, PPFIA3, PPFIA4, PPFIBP2,
PPHLN1, PPIA, PPIB, PPIC, PPID, PPIH, PPIL3, PPIP5K2, PPM1B, PPM1F, PPM1G, PPM1H, PPM1K, PPM1L, PPOX, PPP1R12B, PPP1R12C, PPP1R13B, PPP1R13L, PPP1R15A, PPP1R15B, PPP1R18, PPP1R26, PPP1R35, PPP1R37,
PPP1R3D, PPP1R3F, PPP1R8, PPP1R9B, PPP2CA, PPP2R1A, PPP2R5A, PPP2R5B, PPP3CA, PPP3CB, PPP4C, PPP4R1, PPP5D1P, PPP6C, PPP6R1, PPP6R3, PPT1, PPT2, PPWD1, PQBP1, PRADC1, PRAF2, PRAG1, PRCC, PRCP,
PRDM1, PRDM10, PRDX1, PRDX2, PRDX5, PREB, PRELID1, PRELID3A, PREP, PREPL, PRICKLE3, PRIMPOL, PRKAA1, PRKAB2, PRKAG1, PRKAG2, PRKCD, PRKCE, PRKCH, PRKCI, PRKD2, PRKDC, PRKN, PRKRIP1, PRLR,
PRMT1, PRMT2, PRMT5, PRMT7, PRNP, PROCR, PROKR1, PROM2, PROSER1, PROSER3, PRP4K, PRPF18, PRPF19, PRPF3, PRPF38B, PRPF39, PRPF40A, PRPF40B, PRPSAP1, PRR12, PRR14L, PRR15, PRR19, PRR3, PRRC1,
PRRC2B, PRRC2C, PRRG2, PRRT1, PRRT1B, PRRT2, PRSS1, PRSS2, PRSS22, PRSS23, PRSS3, PRSS35, PRSS8, PSAT1, PSCA, PSEN1, PSIP1, PSKH1, PSMA1, PSMA5, PSMA7, PSMB1, PSMB3, PSMB7, PSMC2,
PSMC3, PSMC3IP, PSMD11, PSMD12, PSMD13, PSMD3, PSMD4, PSMD5, PSMD7, PSMD8, PSMD9, PSME3IP1, PSMG1, PSMG2, PSORS1C1, PSPC1, PSPH, PSRC1, PSTK, PTBP3, PTCD1, PTCD2, PTCD3, PTDSS1, PTEN,
PTGER1, PTGES3, PTGR1, PTGS2, PTK6, PTMA, PTOV1, PTP4A1, PTP4A2, PTPA, PTPN12, PTPN21, PTPN23, PTPN6, PTPRB, PTPRCAP, PTPRE, PTPRF, PTPRH, PTPRK, PTRH2, PTS, PUM3, PURB, PUS1,
PUS10, PUS3, PUSL1, PWWP3A, PXDC1, PXK, PXMP2, PXN, PXT1, PYCR2, PYGB, PYGM, PYGO2, PYROXD1, PYURF, QPCTL, QRICH1, QSER1, QTGAL, QTMAN, R3HCC1L, RAB10, RAB11A, RAB11B, RAB11FIP2,
RAB11FIP3, RAB11FIP5, RAB12, RAB14, RAB1B, RAB20, RAB21, RAB25, RAB26, RAB27A, RAB28, RAB30, RAB31, RAB33A, RAB33B, RAB34, RAB35, RAB37, RAB3A, RAB3D, RAB40C, RAB43, RAB5A, RAB5B, RAB5IF,
RAB6A, RAB7A, RAB7B, RABAC1, RABEPK, RABGAP1, RABGAP1L, RABGEF1, RABGGTA, RABGGTB, RAC1, RACK1, RAD17, RAD18, RAD23A, RAD23B, RAD51AP1, RAD51C, RAD52, RAD54L, RAD9A, RAD9B, RAET1L, RAF1, RAG1,
RAI14, RALB, RALBP1, RALGDS, RALGPS2, RALY, RAMAC, RANBP1, RANBP10, RANBP2, RANBP6, RANBP9, RAP2A, RAP2B, RAPGEF2, RAPGEF5, RAPGEF6, RAPH1, RARA, RARS1, RASA1, RASA3, RASAL2, RASEF, RASGEF1B,
RASIP1, RASL10B, RASL12, RASSF10, RASSF6, RAVER1, RB1, RBAK, RBAK-RBAKDN, RBBP4, RBBP5, RBBP6, RBBP8, RBBP8NL, RBCK1, RBIS, RBL1, RBM10, RBM12, RBM14, RBM15, RBM15B, RBM17, RBM18, RBM22,
RBM23, RBM25, RBM26, RBM27, RBM28, RBM3, RBM34, RBM39, RBM4, RBM45, RBM47, RBM48, RBM4B, RBM7, RBMS1, RBMS2, RBMX, RBP4, RBPJ, RBSN, RC3H1, RC3H2, RCAN1, RCBTB1, RCC1,
RCC2, RCCD1, RCN1, RCN2, RCOR1, RCOR3, RDH10, RDH11, RDH13, RDH14, RDH5, RECQL4, RECQL5, REEP6, RELA, RELT, REPIN1, RER1, RERE, RESF1, RETSAT, REV1, REV3L, REXO1, REXO4,
REXO5, RFC1, RFC3, RFFL, RFLNA, RFT1, RFX2, RFX3, RFX5, RFX7, RFXANK, RGCC, RGL2, RGP1, RGS2, RGS20, RGS5, RHBDD3, RHBDF1, RHBDL2, RHCE, RHCG, RHOB, RHOBTB3, RHOC,
RHOD, RHOF, RHOG, RHOQ, RHOT1, RHOT2, RIBC1, RIC1, RIC8A, RIC8B, RICTOR, RIF1, RIMOC1, RIN1, RIN2, RINL, RINT1, RIOK1, RIOK3, RIOX1, RIPK2, RIPK3, RIPK4, RIT1, RITA1,
RLF, RLIM, RMC1, RMDN3, RMI1, RMND1, RMND5A, RMND5B, RNASE11, RNASE4, RNASEH1, RNASEH2B, RNASEK, RNASEK-C17orf49, RND1, RND2, RND3, RNF103, RNF113A, RNF115, RNF121, RNF128, RNF13, RNF135, RNF139,
RNF141, RNF144B, RNF145, RNF146, RNF149, RNF151, RNF166, RNF167, RNF185, RNF186, RNF19A, RNF19B, RNF2, RNF207, RNF208, RNF212, RNF214, RNF215, RNF223, RNF224, RNF225, RNF227, RNF24, RNF34, RNF38,
RNF41, RNF43, RNFT1, RNFT2, RNGTT, RNH1, RNPEPL1, RNPS1, RO60, ROBO1, ROCK2, ROGDI, ROMO1, ROR1, RP2, RP9, RPA2, RPF1, RPF2, RPGRIP1L, RPIA, RPL10, RPL10A, RPL11, RPL12,
RPL13, RPL13A, RPL14, RPL17, RPL17-C18orf32, RPL18, RPL19, RPL21, RPL22, RPL23, RPL23A, RPL24, RPL26, RPL26L1, RPL27, RPL27A, RPL29, RPL31, RPL32, RPL34, RPL35, RPL36, RPL36A, RPL36A-HNRNPH2, RPL37,
RPL37A, RPL38, RPL39, RPL3L, RPL41, RPL5, RPL6, RPL7A, RPL7L1, RPL8, RPL9, RPLP0, RPLP1, RPLP2, RPN2, RPP25L, RPRD1B, RPS10, RPS10-NUDT3, RPS11, RPS12, RPS13, RPS14, RPS15, RPS15A,
RPS16, RPS17, RPS18, RPS19, RPS19BP1, RPS2, RPS20, RPS23, RPS24, RPS27, RPS3, RPS3A, RPS4X, RPS5, RPS6, RPS6KA1, RPS6KA4, RPS6KB2, RPS6KC1, RPS7, RPTOR, RRAGA, RRAGB, RRAGC, RRAS,
RRAS2, RRBP1, RRM1, RRM2, RRM2B, RRP1, RRP15, RRP1B, RRP36, RRP8, RRP9, RRS1, RSAD1, RSBN1, RSBN1L, RSF1, RSL1D1, RSL24D1, RSPH3, RSPH6A, RSRC2, RSRP1, RTKN, RTKN2, RTL10,
RTL8A, RTN3, RTN4, RTN4RL1, RTN4RL2, RTTN, RUBCN, RUFY1, RUFY3, RUSC2, RUVBL1, RUVBL2, RWDD1, RXFP4, RYK, S100A1, S100A10, S100A11, S100A14, S100A16, S100A2, S100A3, S100A4, S100A5, S100A6,
S100P, S100PBP, SAAL1, SACK1A, SACK1B, SACK1E, SACM1L, SAE1, SAFB, SAMD11, SAMD14, SAMD4A, SAMD4B, SANBR, SAP18, SART1, SASH1, SASS6, SAT1, SATB1, SATL1, SAV1, SAXO1, SBK3, SBNO1,
SBNO2, SCAF1, SCAF11, SCAF8, SCAMP1, SCAMP3, SCAMP5, SCAND1, SCAP, SCARB2, SCD, SCEL, SCFD2, SCLY, SCML1, SCN1B, SCNM1, SCNN1A, SCO2, SCOC, SCRIB, SCUBE2, SCYL2, SDAD1, SDC1,
SDCBP2, SDF2, SDHA, SDHAF1, SDHD, SDR39U1, SDSL, SEC13, SEC14L1, SEC14L5, SEC16B, SEC22B, SEC24A, SEC24C, SEC63, SECISBP2, SECISBP2L, SEH1L, SEL1L3, SELENBP1, SELENOH, SELENOO, SELENOP, SELENOT, SELENOW,
SELL, SEM1, SEMA3B, SEMA3C, SEMA3E, SEMA4A, SEMA4B, SEMA6A, SENP1, SENP5, SENP7, SEPHS1, SEPSECS, SEPTIN10, SEPTIN11, SEPTIN6, SEPTIN9, SERAC1, SERBP1, SERF2, SERINC3, SERINC4, SERINC5, SERP1, SERPINA1,
SERPINA3, SERPINA7, SERPINB1, SERPINB6, SERPINB8, SERPINE1, SERPINI1, SERTAD1, SERTAD2, SESN1, SESN2, SET, SETD1B, SETD3, SETD5, SETD6, SETD9, SETDB1, SETDB2, SETX, SF1, SF3A2, SF3A3, SF3B3, SF3B5,
SF3B6, SFN, SFPQ, SFR1, SFSWAP, SFT2D2, SFT2D3, SFTA2, SGK1, SGK2, SGK3, SGMS1, SGMS2, SGO1, SGPL1, SGPP1, SGPP2, SGSM2, SH2B1, SH2B3, SH2D4A, SH2D5, SH2D6, SH3BGR, SH3BGRL2,
SH3BGRL3, SH3BP4, SH3D19, SH3GL1, SH3GLB1, SH3RF1, SH3RF2, SHARPIN, SHB, SHBG, SHC1, SHC2, SHC3, SHF, SHH, SHISA4, SHLD3, SHPRH, SHROOM1, SIAE, SIAH1, SIAH2, SIDT2, SIGIRR, SIGMAR1,
SIK3, SIKE1, SIL1, SIM2, SINHCAF, SIPA1, SIPA1L3, SIRT1, SIRT4, SIRT5, SIRT6, SIT1, SIX1, SIX5, SKA3, SKIC2, SKIC8, SKIL, SKP1, SLAIN2, SLBP, SLC10A3, SLC10A7, SLC11A2, SLC12A2,
SLC12A6, SLC15A4, SLC16A4, SLC16A5, SLC16A7, SLC17A7, SLC19A2, SLC1A4, SLC1A5, SLC20A1, SLC20A2, SLC22A11, SLC22A23, SLC22A4, SLC22A5, SLC22A9, SLC23A1, SLC23A3, SLC24A1, SLC25A10, SLC25A11, SLC25A15, SLC25A16, SLC25A19, SLC25A22,
SLC25A25, SLC25A28, SLC25A3, SLC25A35, SLC25A39, SLC25A4, SLC25A40, SLC25A45, SLC25A51, SLC25A53, SLC26A4, SLC26A6, SLC27A2, SLC27A4, SLC29A2, SLC2A1, SLC2A13, SLC2A4, SLC2A4RG, SLC30A1, SLC30A6, SLC30A7, SLC30A9, SLC33A1, SLC33A2,
SLC35A2, SLC35A3, SLC35A5, SLC35B1, SLC35D1, SLC35D2, SLC35E1, SLC35E2A, SLC35E2B, SLC35E3, SLC35E4, SLC35F2, SLC38A1, SLC38A10, SLC38A2, SLC38A6, SLC39A10, SLC39A13, SLC39A3, SLC39A4, SLC39A6, SLC3A2, SLC41A2, SLC41A3, SLC44A1,
SLC44A2, SLC45A4, SLC46A3, SLC49A3, SLC49A4, SLC4A1AP, SLC4A7, SLC50A1, SLC51B, SLC5A11, SLC5A3, SLC60A2, SLC66A3, SLC67A1, SLC6A6, SLC75A1, SLC7A1, SLC7A11, SLC7A6, SLC7A6OS, SLC9A1, SLC9A4, SLC9A7, SLC9A8, SLC9B1,
SLC9D1, SLCO2B1, SLCO4A1, SLF2, SLFN5, SLIRP, SLITRK6, SLK, SLPI, SLTM, SLX4IP, SLX9, SMAD1, SMAD3, SMAD5, SMAD6, SMAD7, SMAGP, SMAP1, SMARCAL1, SMARCC2, SMARCD1, SMARCD2, SMARCD3, SMC1A,
SMC2, SMC3, SMC4, SMCHD1, SMCO4, SMDT1, SMG5, SMG6, SMG7, SMG8, SMIM12, SMIM14, SMIM26, SMIM30, SMIM31, SMIM35, SMIM5, SMIM8, SMPD1, SMPD2, SMPD3, SMU1, SMURF2, SNAP23, SNAP29,
SNAP47, SNAPC2, SNAPC4, SNAPC5, SNAPIN, SND1, SNIP1, SNORC, SNRNP200, SNRNP25, SNRNP27, SNRNP70, SNRPB, SNRPB2, SNRPC, SNRPD2, SNRPE, SNTB1, SNUPN, SNX1, SNX14, SNX15, SNX17, SNX18, SNX19,
SNX25, SNX27, SNX29, SNX3, SNX33, SNX5, SNX7, SNX8, SOCS2, SOCS3, SOCS5, SOD2, SORBS1, SORBS3, SORL1, SOS1, SOWAHB, SOWAHC, SOX12, SOX13, SOX9, SP1, SP100, SP140L, SP3,
SP4, SP5, SP6, SPA17, SPAAR, SPAG4, SPAG5, SPAG7, SPAG9, SPAST, SPATA1, SPATA12, SPATA17, SPATA2, SPATA24, SPATA2L, SPATA33, SPATS2L, SPCS2, SPDL1, SPEF1, SPEF2, SPG11, SPG7, SPHK2,
SPIN1, SPIN4, SPIRE1, SPIRE2, SPNS3, SPOCD1, SPPL2A, SPRED1, SPRED2, SPRED3, SPRING, SPRR1B, SPRR3, SPRTN, SPRY1, SPRY2, SPRY4, SPRYD3, SPRYD4, SPSB1, SPSB2, SPTAN1, SPTBN1, SPTBN4, SPTBN5,
SPTLC2, SPTSSB, SQLE, SQSTM1, SRC, SRCAP, SREBF1, SREBF2, SREK1IP1, SRF, SRFBP1, SRGAP1, SRI, SRP19, SRP9, SRPK1, SRPK2, SRRM3, SRRT, SRSF1, SRSF10, SRSF2, SRSF3, SRSF4, SRSF6,
SRSF7, SRSF9, SRXN1, SS18, SS18L1, SSBP1, SSBP2, SSH2, SSH3, SSNA1, SSPN, SSRP1, SSTR1, SSTR5, SSU72, SSX2IP, ST13, ST3GAL1, ST3GAL2, ST3GAL4, ST6GALNAC6, STAG2, STAM, STAM2, STARD10,
STARD7, STAT1, STAT2, STAT3, STAT5A, STAT6, STEAP4, STEEP1, STIM1, STIM2, STK10, STK17A, STK17B, STK26, STK3, STK35, STK40, STKLD1, STMND1, STMP1, STN1, STOML2, STPG2, STRA6, STRADA,
STRAP, STRIP2, STRN, STRN3, STT3B, STUB1, STX12, STX16, STX16-NPEPL1, STX18, STX19, STX1A, STX3, STX5, STX7, STXBP1, STXBP3, STXBP4, STXBP5, STYX, STYXL1, SUCLA2, SUCO, SUDS3, SUGCT,
SUGT1, SULF1, SULF2, SULT1E1, SULT2B1, SULT6B1, SUMF2, SUPT20H, SUPT3H, SUPT4H1, SUPT5H, SUPT7L, SUPV3L1, SURF4, SUSD1, SUV39H2, SVBP, SVIL, SVIP, SYAP1, SYBU, SYCE2, SYDE2, SYMPK, SYNCRIP,
SYNE2, SYNGR2, SYNJ2, SYNJ2BP, SYNJ2BP-COX16, SYNPO, SYNRG, SYP, SYS1, SYS1-DBNDD2, SYSRN, SYT12, SYT5, SYT7, SYT8, SYTL1, SYTL5, SYVN1, SZT2, TACC1, TACC3, TACO1, TADA1, TADA3, TAF10,
TAF11, TAF13, TAF15, TAF1A, TAF1C, TAF1D, TAF2, TAF3, TAF4, TAF5, TAF6L, TAF7, TAF8, TAF9, TAF9B, TAFA2, TAGLN, TAGLN2, TALDO1, TANC1, TANGO2, TANK, TAOK1, TAOK3, TAPT1,
TARDBP, TARS1, TARS2, TAS1R1, TAS1R3, TASOR, TATDN1, TATDN3, TAX1BP1, TBC1D13, TBC1D14, TBC1D15, TBC1D16, TBC1D17, TBC1D19, TBC1D2, TBC1D20, TBC1D22A, TBC1D23, TBC1D24, TBC1D31, TBC1D4, TBC1D5, TBC1D8B, TBC1D9,
TBCC, TBCD, TBCE, TBK1, TBL1X, TBL1XR1, TBL2, TBL3, TBP, TBPL1, TBX15, TBX3, TCAF1, TCEA1, TCF12, TCF25, TCF3, TCF7, TCF7L2, TCHP, TCIRG1, TCP1, TCP11L2, TCTA, TDG,
TDP2, TDRD3, TDRD7, TEAD1, TEAD3, TEAD4, TECPR1, TECR, TEDC1, TEDC2, TEFM, TEKTIP1, TENM3, TENT2, TENT4A, TEP1, TERF2, TERF2IP, TESC, TESK1, TEX12, TEX14, TEX15, TEX22, TEX261,
TEX30, TEX38, TEX54, TFB1M, TFDP2, TFE3, TFF1, TFRC, TGDS, TGFA, TGFB2, TGFBI, TGFBR2, TGFBR3L, TGIF1, TGM2, THADA, THAP10, THAP12, THAP5, THAP7, THAP9, THBS1, THEM4, THOC1,
THOC2, THOC5, THOC6, THRAP3, THSD8, TIA1, TIAL1, TICAM2, TIGD1, TIGD2, TIGD4, TIGD5, TIMCC, TIMM10, TIMM10B, TIMM13, TIMM17B, TIMM21, TIMM50, TIMM8B, TIMM9, TIMMDC1, TIMP1, TINAG, TINAGL1,
TIPIN, TIPRL, TJAP1, TJP1, TJP2, TJP3, TK2, TKFC, TKT, TLCD1, TLCD3A, TLCD3B, TLCD4, TLCD4-RWDD3, TLE1, TLE3, TLE4, TLL2, TLN1, TLR1, TLR3, TLR6, TM2D1, TM2D2, TM2D3,
TM4SF1, TM4SF4, TM7SF2, TM7SF3, TM9SF1, TMBIM1, TMBIM4, TMBIM6, TMC1, TMC5, TMCC1, TMCO1, TMCO4, TMCO6, TMED1, TMED2, TMED7, TMED9, TMEM102, TMEM105, TMEM116, TMEM117, TMEM120A, TMEM126A, TMEM126B,
TMEM127, TMEM128, TMEM129, TMEM132A, TMEM134, TMEM135, TMEM138, TMEM140, TMEM145, TMEM147, TMEM14B, TMEM150B, TMEM165, TMEM168, TMEM169, TMEM177, TMEM179B, TMEM18, TMEM184B, TMEM184C, TMEM185B, TMEM187, TMEM198, TMEM205, TMEM208,
TMEM210, TMEM219, TMEM221, TMEM222, TMEM223, TMEM230, TMEM238, TMEM238L, TMEM242, TMEM243, TMEM245, TMEM248, TMEM256, TMEM256-PLSCR3, TMEM259, TMEM260, TMEM263, TMEM265, TMEM267, TMEM268, TMEM33, TMEM35B, TMEM39A, TMEM41A, TMEM41B,
TMEM42, TMEM43, TMEM44, TMEM51, TMEM53, TMEM54, TMEM60, TMEM62, TMEM63A, TMEM63C, TMEM65, TMEM68, TMEM69, TMEM70, TMEM79, TMEM87A, TMEM88, TMEM9, TMF1, TMIE, TMOD3, TMPPE, TMPRSS13, TMPRSS4, TMSB10,
TMSB4X, TMT1B, TMTC2, TMTC4, TMX2, TMX3, TMX4, TNC, TNFAIP1, TNFAIP2, TNFAIP3, TNFAIP8, TNFRSF10A, TNFRSF10B, TNFRSF1A, TNFRSF21, TNFRSF6B, TNIK, TNIP1, TNK2, TNKS2, TNNT2, TNPO1, TNPO3, TNRC18,
TNRC6B, TNRC6C, TNS1, TNS2, TNS3, TNS4, TOB1, TOB2, TOGARAM1, TOMM20, TOMM22, TOMM40, TOMM6, TOMM70, TOP1, TOP2A, TOP2B, TOP3B, TOP6BL, TOPORS, TOR4A, TOX4, TP53, TP53BP2, TP53I3,
TPBG, TPD52L2, TPM1, TPM3, TPMT, TPP1, TPP2, TPR, TPRA1, TPRKB, TPT1, TPX2, TRA2A, TRA2B, TRABD2A, TRADD, TRAF3, TRAF3IP2, TRAF4, TRAF6, TRAF7, TRAJ6, TRAJ7, TRAK1, TRAK2,
TRAM1, TRAM2, TRAPPC12, TRAPPC13, TRAPPC14, TRAPPC2, TRAPPC2B, TRAPPC3, TRAPPC4, TRAPPC6A, TRAPPC6B, TRAPPC8, TRAPPC9, TRAV17, TRAV26-2, TRBV30, TRDMT1, TREX1, TRIAP1, TRIB1, TRIB3, TRIM11, TRIM15, TRIM17, TRIM23,
TRIM24, TRIM25, TRIM28, TRIM29, TRIM3, TRIM31, TRIM33, TRIM37, TRIM38, TRIM4, TRIM41, TRIM44, TRIM46, TRIM47, TRIM52, TRIM56, TRIM6, TRIM6-TRIM34, TRIM69, TRIM7, TRIM8, TRIO, TRIOBP, TRIP10, TRIP13,
TRIP4, TRIR, TRMT1, TRMT10B, TRMT10C, TRMT11, TRMT13, TRMT2A, TRMT6, TRMT61B, TRNAU1AP, TRNP1, TRPC4AP, TRPV3, TRUB1, TRUB2, TSC22D1, TSC22D2, TSC22D3, TSC22D4, TSEN15, TSEN54, TSFM, TSG101, TSGA10,
TSKU, TSLIG1, TSLIG3B, TSLIG3C, TSNAXIP1, TSPAN10, TSPAN12, TSPAN13, TSPAN15, TSPAN19, TSPAN4, TSPAN5, TSPAN8, TSPO2, TSR2, TSR3, TSSC4, TSSK3, TSSK6, TST, TSTD1, TSTD2, TTC1, TTC13, TTC14,
TTC17, TTC21B, TTC22, TTC27, TTC31, TTC32, TTC33, TTC39A, TTC39C, TTC4, TTC5, TTC6, TTC7A, TTC9B, TTC9C, TTF2, TTI1, TTI2, TTLL10, TTLL11, TTLL12, TTLL7, TTPAL, TTYH2, TUBA4A,
TUBB2A, TUBB4B, TUBE1, TUBGCP3, TUBGCP6, TUFM, TUFT1, TUT1, TUT7, TWF1, TWNK, TWSG1, TXK, TXLNA, TXN, TXNDC11, TXNIP, TXNRD1, TXNRD2, TYMP, TYMS, TYSND1, TYW3, TYW5, U2AF2,
UACA, UAP1, UBA1, UBA3, UBA6, UBAC2, UBALD1, UBALD2, UBAP1, UBAP2, UBASH3B, UBB, UBC, UBE2A, UBE2B, UBE2C, UBE2D1, UBE2D3, UBE2D4, UBE2E1, UBE2F-SCLY, UBE2H, UBE2I, UBE2J1, UBE2K,
UBE2L3, UBE2M, UBE2R2, UBE2V2, UBE2W, UBE2Z, UBE3A, UBE3C, UBE3D, UBL3, UBL4A, UBN1, UBN2, UBOX5, UBP1, UBQLN1, UBQLN2, UBQLN4, UBR1, UBR2, UBR3, UBR4, UBR5, UBTD2, UBTF,
UBXN1, UBXN2A, UBXN4, UCHL3, UCKL1, UCN2, UEVLD, UFD1, UFL1, UFM1, UFSP1, UFSP2, UGCG, UGGT1, UGGT2, UGP2, UGT1A6, UGT2B10, UGT2B11, UGT2B15, UGT2B7, UHRF2, UIMC1, ULBP1, ULBP2,
ULK3, ULK4, UMODL1, UMPS, UNC13D, UNC45A, UNC5B, UNC5CL, UNC93B1, UNK, UPF3A, UPP1, UPP2, UQCC1, UQCC3, UQCC4, UQCC5, UQCC6, UQCR10, UQCRC1, UQCRC2, UQCRH, UQCRQ, URB1, URGCP,
URGCP-MRPS24, UROD, UROS, USE1, USF1, USF2, USP1, USP12, USP15, USP21, USP24, USP3, USP30, USP33, USP34, USP36, USP37, USP38, USP39, USP40, USP42, USP43, USP49, USP53, USP54,
USP8, USP9X, USPL1, UTP15, UTP18, UTP23, UTP25, UTP3, UTRN, UVRAG, UVSSA, UXT, VAMP8, VANGL1, VANGL2, VASP, VCF1, VCPIP1, VCPKMT, VDAC1, VDR, VEGFA, VEZF1, VEZT, VGF,
VIL1, VILL, VIM, VIPAS39, VIRMA, VKORC1, VLDLR, VMA12, VMA22, VMAC, VMP1, VNN3P, VOPP1, VPS13B, VPS13C, VPS18, VPS25, VPS26B, VPS26C, VPS28, VPS29, VPS33A, VPS33B, VPS36, VPS37C,
VPS37D, VPS41, VPS45, VPS4A, VPS4B, VPS50, VPS51, VPS52, VPS72, VPS9D1, VRK2, VRK3, VRTN, VSIG2, VSIR, VTA1, VTI1A, VTI1B, VWA1, VWA3A, VWA5A, VWA8, WAPL, WAS, WASF1,
WASF2, WASHC2A, WASHC3, WASHC5, WASL, WBP1, WBP11, WBP1L, WBP4, WDFY1, WDFY2, WDFY3, WDPCP, WDR1, WDR11, WDR12, WDR24, WDR25, WDR27, WDR3, WDR31, WDR36, WDR37, WDR44, WDR45,
WDR5, WDR53, WDR54, WDR55, WDR5B, WDR6, WDR62, WDR7, WDR73, WDR74, WDR89, WDR90, WDR93, WDTC1, WEE1, WFDC2, WFIKKN1, WHR1, WIF1, WNK1, WNT1, WNT11, WNT2B, WNT7B, WRAP53,
WRNIP1, WSB1, WSB2, WWC1, XBP1, XDH, XKR9, XKRX, XPNPEP1, XPNPEP3, XPO1, XPO5, XRCC1, XRN1, XRRA1, XTBD1, XXYLT1, YAE1, YAP1, YARS1, YBX2, YBX3, YDJC, YES1, YIPF3,
YIPF5, YJU2, YJU2B, YKT6, YME1L1, YOD1, YPEL2, YPEL5, YRDC, YTHDF2, YWHAB, YWHAQ, YWHAZ, YY1AP1, ZBED11, ZBED3, ZBED8L, ZBP1, ZBTB1, ZBTB10, ZBTB11, ZBTB20, ZBTB24, ZBTB26, ZBTB35,
ZBTB37, ZBTB38, ZBTB4, ZBTB40, ZBTB43, ZBTB45, ZBTB5, ZBTB6, ZBTB7A, ZBTB7B, ZBTB9, ZC3H10, ZC3H12A, ZC3H12C, ZC3H13, ZC3H15, ZC3H18, ZC3H4, ZC3H6, ZC3H7A, ZC3HAV1, ZC3HAV1L, ZC3HC1, ZCCHC2, ZCCHC4,
ZCCHC8, ZCCHC9, ZCWPW1, ZDHHC1, ZDHHC11, ZDHHC14, ZDHHC18, ZDHHC2, ZDHHC4, ZDHHC5, ZDHHC6, ZDHHC7, ZDHHC8, ZDHHC9, ZER1, ZFAND3, ZFAND5, ZFAT, ZFP1, ZFP14, ZFP36L1, ZFP36L2, ZFP62, ZFP90, ZFP91,
ZFP91-CNTF, ZFYVE9, ZG16B, ZGPAT, ZGRF1, ZHX1-C8orf76, ZHX2, ZIC2, ZKSCAN1, ZKSCAN3, ZKSCAN8, ZMIZ1, ZMIZ2, ZMPSTE24, ZMYM2, ZMYM5, ZMYND11, ZMYND8, ZNF106, ZNF12, ZNF121, ZNF133, ZNF142, ZNF148, ZNF155,
ZNF165, ZNF17, ZNF174, ZNF175, ZNF180, ZNF181, ZNF19, ZNF2, ZNF205, ZNF207, ZNF212, ZNF213, ZNF215, ZNF217, ZNF219, ZNF221, ZNF224, ZNF225, ZNF226, ZNF227, ZNF230, ZNF233, ZNF234, ZNF239, ZNF25,
ZNF263, ZNF268, ZNF275, ZNF276, ZNF277, ZNF280C, ZNF280D, ZNF281, ZNF282, ZNF284, ZNF292, ZNF30, ZNF300, ZNF317, ZNF318, ZNF321P, ZNF326, ZNF335, ZNF33A, ZNF33B, ZNF34, ZNF354A, ZNF367, ZNF384, ZNF394,
ZNF397, ZNF398, ZNF408, ZNF41, ZNF410, ZNF425, ZNF428, ZNF436, ZNF438, ZNF44, ZNF440, ZNF441, ZNF449, ZNF45, ZNF460, ZNF473, ZNF48, ZNF484, ZNF491, ZNF496, ZNF501, ZNF503, ZNF510, ZNF512, ZNF513,
ZNF514, ZNF516, ZNF517, ZNF521, ZNF524, ZNF547, ZNF552, ZNF561, ZNF562, ZNF563, ZNF564, ZNF572, ZNF575, ZNF580, ZNF581, ZNF585B, ZNF589, ZNF592, ZNF593, ZNF594, ZNF608, ZNF609, ZNF616, ZNF619, ZNF621,
ZNF622, ZNF629, ZNF639, ZNF644, ZNF646, ZNF652, ZNF653, ZNF669, ZNF670, ZNF670-ZNF695, ZNF674, ZNF684, ZNF687, ZNF703, ZNF709, ZNF711, ZNF721, ZNF74, ZNF740, ZNF746, ZNF75D, ZNF76, ZNF761, ZNF764, ZNF765,
ZNF766, ZNF768, ZNF770, ZNF775, ZNF776, ZNF780B, ZNF783, ZNF785, ZNF786, ZNF787, ZNF79, ZNF791, ZNF8, ZNF805, ZNF81, ZNF816, ZNF821, ZNF823, ZNF827, ZNF830, ZNF839, ZNF84, ZNF843, ZNF845, ZNF860,
ZNF862, ZNF865, ZNF888, ZNFX1, ZNHIT1, ZNHIT2, ZNHIT6, ZNRD2, ZNRF1, ZPR1, ZRANB2, ZSCAN12, ZSCAN16, ZSCAN25, ZSCAN32, ZSCAN9, ZSWIM3, ZSWIM6, ZW10, ZWILCH, ZYG11B, ZYX, ZZEF1, ZZZ3
